CHERP (Homo sapiens): relations recorded in MSigDB transcription factor motif sets

CHERP has its expression controlled by ELK1; GABPA; GABPB1; GABPB2; MSX1; NRF1.